Organism: Homo sapiens
Source: GenCC gene-disease validity submissions

Genes (1):
- TTC7A (tetratricopeptide repeat domain 7A): strong (autosomal recessive, Labcorp Genetics (formerly Invitae)) PMID:23830146 PMID:24292712; definitive (autosomal recessive, G2P) PMID:23423984; strong (autosomal recessive, PanelApp Australia) PMID:23830146 PMID:24292712

Disease: gastrointestinal defects and immunodeficiency syndrome 1
Identifier: MONDO:0800030
